Organism: Homo sapiens
Source: Harmonizome
Gene-disease associations sourced from curated repositories, GWAS catalogues, animal models and the scientific literature

ARHGEF9 (Hyperekplexia And Epilepsy)
IFNG, IL10, IL2, IL6 (Toxoplasmosis Chorioretinitis)
IL1A, IL1B, TNFRSF1A (Idiopathic Recurrent Pericarditis)
AHSG, SEPTIN9 (Epiphyses, Slipped)
CTNS (Cystinosis, Benign, Nonnephropathic)
IL6, PTH, PTHLH (Bone Demineralization, Pathologic)
C12orf57 (Temtamy Syndrome; Temtamy syndrome is a very rare congenital genetic neurological disorder characterized by agenesis/hypoplasia of corpus callosum with developmental abnormalities, ocular disorders, and variable craniofacial and skeletal abnormalities. (Orphanet Rare Disease Ontology, Orphanet_1777))
MAP2K1 (Splenic Diffuse Red Pulp Small B-Cell Lymphoma)
POLG, SURF1 (Hypertrophic Olivary Degeneration)
ODAPH, CTNNB1, DLX3, ENAM, GJA1, PHEX (Hypomineralization Of Enamel Of Tooth)
RYR1 (Benign Samaritan Congenital Myopathy)
CD44, CISH, CTNNB1, FGFR3, TP53 (Transitional Cell Dysplasia)
SFTPC (Chronic Pneumonitis Of Infancy)
SLC35D1 (Snail-Like Ilia)
F8, F9 (Autosomal Hemophilia A)
NAT9, PLEC (Diffuse Alopecia)
HAMP, LEAP2, TLR10, TLR8 (Viral Keratitis)
NF2, PMP22 (Nerve Paralysis)
TLR3 (Herpes Zoster Ophthalmicus)
CFH, PLXNA2, STC1 (Nonexudative Age-Related Macular Degeneration)
DUOX2, DUOXA1, DUOXA2, IFNA2, TPO, TRH (Transient Hypothyroidism)
ARSL (X-Linked Chondrodysplasia Punctata 1)
NR5A1, SOX9, SRY, TOE1 (Abnormal Scrotal Rugation)
IL1B (Burkholderia Cenocepacia Infection)
ICAM1, PAX6, PPP1R2C, TGFBI, VCAM1 (Keratopathy)
APOE, HLA-DQB1, IFNG, VWF (Hepatosplenic Schistosomiasis)
KDM3B (Toxic Effect Of Heavy Metal)
ALB, CD80, KRT20, MS4A1, NPHS2, POMC (Steroid-Dependent Nephrotic Syndrome)
TTR (Bilateral Carpal Tunnel Syndrome)
KCNMA1 (Generalized Epilepsy And Paroxysmal Dyskinesia)

Collection: DisGeNET Gene-Disease Associations
